Organism: Homo sapiens
Source: Enrichr library Azimuth 2023
Set type: marker genes of a cell type
Resource: https://azimuth.hubmapconsortium.org/

Genes (9):
- CD247 (CD247 molecule)
- MAL (mal, T cell differentiation protein (MAL blood group))
- AAK1 (AP2 associated kinase 1)
- SUSD4 (sushi domain containing 4)
- CHRM3-AS2 (CHRM3 antisense RNA 2)
- F5 (coagulation factor V)
- TLR5 (toll like receptor 5)
- PLCL1 (phospholipase C like 1 (inactive))
- CHN1 (chimerin 1)

Gene set: Tonsil-L2-GC-Tf-regs
